Organism: Homo sapiens
Source: Gene Ontology annotations
Aspect: biological process
Evidence codes: ISS sequence or structural similarity

Genes annotated directly (1):
- GLDC (glycine decarboxylase): involved in, ISS

GO term: response to lipoic acid
Any process that results in a change in state or activity of a cell or an organism (in terms of movement, secretion, enzyme production, gene expression, etc.) as a result of a lipoic acid stimulus.
Identifier: GO:1903442
Parent terms: is a response to fatty acid
